Organism: Homo sapiens
Source: Enrichr library Jensen DISEASES
Set type: genes associated with a disease
Resource: http://diseases.jensenlab.org/

Genes (15):
RAN, SDK2, ADAMTS20, PKP1, GRM7, KCNA3, USP25, PLEKHG1, CPT1C, CLU, TNFRSF21, SOX21, CALCOCO1, ANO2, SMOX

Gene set: Panic disorder
